microRNA set: Human immunodeficiency virus infectious disease
Species: Homo sapiens
Database: miEAA, MNDR precursor

microRNAs (126):
- hsa-let-7a-1
- hsa-let-7a-2
- hsa-let-7a-3
- hsa-let-7f-1
- hsa-let-7f-2
- hsa-mir-1-1
- hsa-mir-1-2
- hsa-mir-103a-1
- hsa-mir-103a-2
- hsa-mir-103b-1
- hsa-mir-103b-2
- hsa-mir-105-1
- hsa-mir-105-2
- hsa-mir-1233-1
- hsa-mir-1233-2
- hsa-mir-124-1
- hsa-mir-124-2
- hsa-mir-124-3
- hsa-mir-128-1
- hsa-mir-128-2
- hsa-mir-1285-1
- hsa-mir-1285-2
- hsa-mir-129-1
- hsa-mir-129-2
- hsa-mir-1302-1
- hsa-mir-1302-2
- hsa-mir-1302-3
- hsa-mir-1302-4
- hsa-mir-1302-5
- hsa-mir-1302-6
- hsa-mir-1302-7
- hsa-mir-1302-8
- hsa-mir-133a-1
- hsa-mir-133a-2
- hsa-mir-135a-1
- hsa-mir-135a-2
- hsa-mir-138-1
- hsa-mir-138-2
- hsa-mir-153-1
- hsa-mir-153-2
- hsa-mir-16-1
- hsa-mir-16-2
- hsa-mir-181a-1
- hsa-mir-181a-2
- hsa-mir-181b-1
- hsa-mir-181b-2
- hsa-mir-194-1
- hsa-mir-194-2
- hsa-mir-196a-1
- hsa-mir-196a-2
- hsa-mir-199a-1
- hsa-mir-199a-2
- hsa-mir-19b-1
- hsa-mir-19b-2
- hsa-mir-218-1
- hsa-mir-218-2
- hsa-mir-24-1
- hsa-mir-24-2
- hsa-mir-26a-1
- hsa-mir-26a-2
- hsa-mir-29b-1
- hsa-mir-29b-2
- hsa-mir-30c-1
- hsa-mir-30c-2
- hsa-mir-3130-1
- hsa-mir-3130-2
- hsa-mir-3179-1
- hsa-mir-3179-2
- hsa-mir-3179-3
- hsa-mir-320b-1
- hsa-mir-320b-2
- hsa-mir-320c-1
- hsa-mir-320c-2
- hsa-mir-320d-1
- hsa-mir-320d-2
- hsa-mir-329-1
- hsa-mir-329-2
- hsa-mir-376a-1
- hsa-mir-376a-2
- hsa-mir-378d-1
- hsa-mir-378d-2
- hsa-mir-450a-1
- hsa-mir-450a-2
- hsa-mir-509-1
- hsa-mir-509-2
- hsa-mir-509-3
- hsa-mir-512-1
- hsa-mir-512-2
- hsa-mir-513a-1
- hsa-mir-513a-2
- hsa-mir-514a-1
- hsa-mir-514a-2
- hsa-mir-514a-3
- hsa-mir-515-1
- hsa-mir-515-2
- hsa-mir-516a-1
- hsa-mir-516a-2
- hsa-mir-516b-1
- hsa-mir-516b-2
- hsa-mir-518a-1
- hsa-mir-518a-2
- hsa-mir-519a-1
- hsa-mir-519a-2
- hsa-mir-521-1
- hsa-mir-521-2
- hsa-mir-526a-1
- hsa-mir-526a-2
- hsa-mir-548a-1
- hsa-mir-548a-2
- hsa-mir-548a-3
- hsa-mir-548d-1
- hsa-mir-548d-2
- hsa-mir-550a-1
- hsa-mir-550a-2
- hsa-mir-550a-3
- hsa-mir-550b-1
- hsa-mir-550b-2
- hsa-mir-7-1
- hsa-mir-7-2
- hsa-mir-7-3
- hsa-mir-9-3
- hsa-mir-92a-1
- hsa-mir-92a-2
- hsa-mir-941-1
- hsa-mir-941-3
- hsa-mir-941-4
